Term: astrocyte
Species: Rattus norvegicus
Database: TISSUES (Jensen lab), knowledge channel; confidence from 1 to 5
Description: A star-shaped cell, especially a neuroglial cell of nervous tissue.
Identifier: BTO:0000099
Parent terms: is a macroglia; part of astroglial cell
Aspect: BrendaTissueOBO

Genes annotated directly: confidence 4, UniProtKB-RC (4):
Sgsm3, Hyou1, Atp7a, Akr1b1
